Organism: Bos taurus
Source: Gene Ontology annotations
Aspect: cellular component
Evidence codes: IEA electronic annotation; ISS sequence or structural similarity

Genes annotated directly (3):
- SNX3 (sorting nexin 3): located in, ISS
- TLR9 (toll like receptor 9): located in, IEA; ISS
- RAB5A (RAB5A, member RAS oncogene family): located in, ISS

Genes annotated directly: located in, IEA (5):
- APPL2 (adaptor protein, phosphotyrosine interacting with PH domain and leucine zipper 2)
- SLC9A9 (solute carrier family 9 member A9)
- SYK (spleen associated tyrosine kinase)
- TLR7 (toll like receptor 7)
- UNC93B1 (unc-93 homolog B1, TLR signaling regulator)

Further genes annotated to more specific terms (1):
RAB31

GO term: early phagosome
A membrane-bounded intracellular vesicle as initially formed upon the ingestion of particulate material by phagocytosis.
Identifier: GO:0032009
Synonyms: early phagocytic vesicle
Parent terms: is a phagocytic vesicle
Child terms with annotated genes: early phagosome membrane (2)
